Organism: Homo sapiens
Source: Enrichr library HumanCyc 2016
Set type: genes taking part in a curated pathway
Resource: http://humancyc.org/

Genes (10):
ADI1, AMD1, APIP, ENOPH1, MAT1A, MAT2A, MAT2B, MRI1, MTAP, SRM

Set: methionine salvage cycle III Homo sapiens PWY-7527
